Gene set: doppler
Species: Homo sapiens
Database: Harmonizome dataset GeneRIF Biological Term Annotations
Set type: biological term
Association: gene-biological term associations from literature-supported statements describing functions of genes
Measurement: association by literature curation

Genes (21):
FAS, PAPPA, S100A9, HMGB1, MIR21, AGTR1, VEGFA, F5, SLC12A3, CDH13, HRG, PGF, TNF, NPPB, IL33R, CTH, MTHFR, AMH, FLT1, CXCL10, EDN1
